Organism: Homo sapiens
Source: Harmonizome dataset KEA Substrates of Kinases
Set type: kinase
Association: substrate-kinase associations from low-throughput or high-throughput phosphoproteomics data
Measurement: association by data aggregation

Genes (3):
- PRKCI (protein kinase C iota)
- TP53 (tumor protein p53)
- UPF1 (UPF1 RNA helicase and ATPase)

Set: SMG1
SMG1 phosphatidylinositol 3-kinase-related kinase. This gene encodes a protein involved in nonsense-mediated mRNA decay (NMD) as part of the mRNA surveillance complex. The protein has kinase activity and is thought to function in NMD by phosphorylating the regulator of nonsense transcripts 1 protein. Alternatively spliced transcript variants have been described, but their full-length nature has yet to be determined. [provided by RefSeq, Mar 2013] (NCBI Entrez Gene Database, 23049)
Link: http://www.ncbi.nlm.nih.gov/gene/23049
